HINFP (histone H4 transcription factor)
Homo sapiens, ChEA3 tissue library, cervix

Content: genes co-expressed with the factor in samples of this tissue

Co-expressed genes (300):
AP4S1 CCDC30 KLRD1 ALG11 CNKSR3 C15orf40 TSLIG3C SLC27A5 ORAI2 PEX26 PDE6A HELB ASPA ZNF674 TRAPPC2 SFXN2 PCDHA4 SLC35E3 CLN3 FAM221A KIAA1328 NIBAN3 RPS6KA5 DHODH USHBP1
ZNF26 TMEM116 OPRD1 METTL21A ZC3H12D RPP14 CCDC125 PAAF1 RGPD5 ZNF554 WTIP A1BG LINC02210 ASB3 TMEM138 ASTN2 RPAIN ADAMTSL3 AKAP5 C4orf36 GABPB2 ST3GAL2 FAM227A CCDC150 MTRFR
TOGARAM2 NEDD4 CYB561A3 SAR1B TYW5 SLFN12L ABHD1 ATP9B ZNF713 CYSLTR1 CHRNA7 RNF115 C2orf81 KHDC1 SPN HTN1 CFLAR CPAMD8 SAG PDE4C RILPL1 ZNF774 RAD51D LRCH3 KCNJ6
CCDC157 GLB1L3 KCNB1 ZNF431 CHST12 ZNF430 MCF2L2 LIN28A ZNF788P ZNF793 HLA-DQA1 PCBD2 POMT2 TMEM213 ZBTB8B MPV17L KPNA5 PARP15 CCDC142 BCAS4 DDX50P1 CA5A WDPCP ACSM2B ZNF250
RP11-288H12.3 CTD-2554C21.2 INPP5B AACS HYKK PSMD9 SULT1B1 SSTR2 CFAP54 RSRP1 NOPCHAP1 CCDC90B MBD5 ZNF8 PLEKHM1P1 GUSBP3 ZNF274 STOML1 BORCS8 LRTOMT ZNF7 FAM228B C2CD3 ODF2L FGF13
XKR9 CCDC24 PRSS27 HYPK TMEM192 KCNV1 FRK DZANK1 UBAP1L GFOD2 PTGES3L RP5-1000K24.2 ZNF101 HEMK1 METTL2B KCNA7 CATSPERG GTF2IRD2 FTO ZFYVE26 RNF125 PKD1L2 CLN5 SH2D3A PGPEP1
ZNF264 TCF23 RDH13 TTC7B ZNF519 MITD1 ZNF670-ZNF695 AP3B2 PABIR3 OPA3 SHISA9 POU5F2 FSIP2 SPACA6 MPLKIP GSG1 RP11-455G16.1 SCLY FBXL18 MYO18A CEP43 TBC1D32 YAF2 RP11-286N22.8 RP11-820K3.3
ZNF556 MTFMT MIPOL1 PROSER3 ARL17B BTBD19 PGM5P2 XPNPEP3 POLR2J3 C2orf92 ZC3H8 ABCC6 SOD2 SLC2A5 AGO3 TAF8 TBC1D8B DUSP28 AMD1P4 POU2AF1 FAM241A RP11-437B10.1 ATP6V0A2 TMEM41B ZNF506
ORC6 UGT1A1 RPAP2 CERS5 RP11-124L9.1 GFI1B REXO1L1P DNAH7 ZRANB3 CATSPER2 NWD1 KCNG4 ANKRD36BP2 TRIM73 ATP1A4 P2RX5-TAX1BP3 CACNG8 ACAP1 PLXDC1 N4BP2L2 LSM8 ATG7 ZNF383 ZDHHC24 SLC35E2A
SEC14L6 C12orf76 ATP6V0D2 ZSWIM7 ZBTB25 PPP5D1P ZNG1A RSRC2 FBXL20 ZNF677 LRRC57 IFT22 PPM1K POLN RSPH3 SLC52A1 CYB5R4 PCDHGA8 PDZD7 ZNF382 ZNF557 SCAND2P THAP6 CLBA1 RP11-229P13.2
SPATA6L TMEM266 IGHVII-30-43 TMEM80 HNRNPA1P54 RP11-823P9.3 HERC2P8 TMEM212 AC008072.1 HERC2P5 ZMYM6 NUP42 LAT2 ABCC10 ZNF70 L2HGDH ATXN3 INO80C AS3MT SNX29P2 TRMT10B MAB21L3 ZNF814 VTI1A FBXO27
NME6 RILPL2 MRNIP TMEM106A RP11-849H4.2 AMT NQO2 TMEM45A ZNF716 GALR1 TFDP2 AFG2A CABP4 CAPS PCSK7 C12orf43 INTU RP11-586D19.1 ZNF826P ZNF843 GATD1 REL C3orf62 ZNF791 CTB-134H23.3
